Gene class: Topoisomerase
Species: Homo sapiens
Database: Human Protein Atlas

Genes (7):
- TOP2B (DNA topoisomerase II beta)
- TOP2A (DNA topoisomerase II alpha)
- TOP1MT (DNA topoisomerase I mitochondrial)
- SPO11 (SPO11 initiator of meiotic double strand breaks)
- TOP3A (DNA topoisomerase III alpha)
- TOP1 (DNA topoisomerase I)
- TOP3B (DNA topoisomerase III beta)
